Panthera leo: curated Gene Ontology annotations
Source: UniProt-GOA
Evidence codes: ISS sequence or structural similarity

mitochondrial inner membrane (cellular component, GO:0005743)
- MT-CYB (Cytochrome b): located in, ISS
